# lobar bronchus development

Organism: Rattus norvegicus
Source: Gene Ontology annotations
Aspect: biological process
Evidence codes: ISO sequence orthology

The biological process whose specific outcome is the progression of a lobar bronchus from an initial condition to its mature state. This process begins with the formation of the lobar bronchus and ends with the mature structure. The lobar bronchus is the major airway within the respiratory tree that starts by division of the principal bronchi on both sides and ends at the point of its own subdivision into tertiary or segmental bronchi.

Genes annotated directly (1):
- Wnt7b (Wnt family member 7B): acts upstream of or within, ISO

Further genes annotated to more specific terms (5):
Agr2, Hoxa5, Adamtsl2, Cmtm6, Spdef

Identifier: GO:0060482
Parent terms: is a bronchus development
Child terms with annotated genes: lobar bronchus epithelium development (5)
